hyaluronan biosynthetic process
Macaca mulatta, Gene Ontology annotations

The chemical reactions and pathways resulting in the formation of hyaluronan, the naturally occurring anionic form of hyaluronic acid. Hyaluronan is a type of non-sulfated glycosaminoglycan composed of the repeating disaccharide unit beta(1,4)-D-glucuronic acid-beta(1,3)-N-acetyl-D-glucosamine.

Identifier: GO:0030213
Synonyms: hyaluronan anabolism; hyaluronan biosynthesis; hyaluronan formation; hyaluronan synthesis
Parent terms: is a glycosaminoglycan biosynthetic process; is a hyaluronan metabolic process
Aspect: biological process
Evidence codes: IBA biological aspect of ancestor; IEA electronic annotation; ISS sequence or structural similarity

Genes annotated directly (5):
- HAS3 (hyaluronan synthase 3): involved in, IBA; IEA
- IL1B (interleukin 1 beta): involved in, IEA
- ABCC5 (ATP binding cassette subfamily C member 5): involved in, IEA
- HAS1 (hyaluronan synthase 1): involved in, IBA; IEA
- HAS2 (hyaluronan synthase 2): involved in, IBA; IEA; ISS
